Organism: Homo sapiens
Source: Harmonizome dataset GO Biological Process Annotations 2025
Set type: biological process
Association: gene-biological process associations from curated gene annotations
Measurement: association by literature curation

Genes (49):
DTL, CDPF1, NABP2, INTS3, HUS1, DONSON, NABP1, HUS1B, CLSPN, NOP53, CDK1, UIMC1, PABIR1, ETAA1, BABAM1, CDC6, CHEK1, BRSK1, ZNF830, NAE1, TAOK2, BRCC3, TAOK1, CDK5RAP3, RAD17,
MRNIP, TOPBP1, RBBP8, FOXN3, TICRR, BLM, ARTN, TRIM39, RINT1, BRCA1, RAD50, ABRAXAS1, BARD1, ATM, SERPINA2, TAOK3, CHFR, BABAM2, PLK1, MRE11, INIP, SLC25A15, FZR1, ZNF367

Gene set: mitotic G2/M transition checkpoint
A cell cycle checkpoint that detects and negatively regulates progression from G2 to M phase as part of a mitotic cell cycle. (Gene Ontology, GO_0044818)
Link: http://amigo.geneontology.org/amigo/term/GO:0044818
